Relations of Homo sapiens SNCB in MSigDB transcription factor motif sets, through Pathway Commons

SNCB has its expression controlled by BACH1; BACH2; EBF2; FOXA1; FOXJ1; FOXN1; HIF1A; HNF4A; JUN; MAFG; MAZ; MYC; NFE2; NFE2L1; SP1; STAT1; STAT5A; STAT5B; TFDP1; VDR.